# transcription factor TFIIH core complex

Organism: Aspergillus nidulans FGSC A4
Source: Gene Ontology annotations
Aspect: cellular component
Evidence codes: IBA biological aspect of ancestor; IEA electronic annotation

The 7 subunit core of TFIIH that is a part of either the general transcription factor holo-TFIIH or the nucleotide-excision repair factor 3 complex. In S. cerevisiae/humans the complex is composed of: Ssl2/XPB, Tfb1/p62, Tfb2/p52, Ssl1/p44, Tfb4/p34, Tfb5/p8 and Rad3/XPD.

Genes annotated directly (5):
- ANIA_00138 (TFIIH/NER complex subunit TFB4): part of, IBA; IEA
- ANIA_04283 (TFIIH/NER complex subunit SSL1): part of, IEA
- ANIA_05569 (TFIIH/NER complex subunit TFB1): part of, IBA; IEA
- ANIA_07015 (TFIIH/NER complex subunit TFB2): part of, IBA; IEA
- ANIA_09436 (TFIIH/NER complex ATP-dependent 5'-3' DNA helicase subunit RAD3): part of, IEA

Identifier: GO:0000439
Synonyms: core TFIIH complex; SSL2-core TFIIH complex
Parent terms: is a RNA polymerase II transcription regulator complex
Child terms with annotated genes: core TFIIH complex portion of holo TFIIH complex (1)
